Organism: Candida albicans SC5314
Source: Candida Genome Database phenotype annotations

Genes whose perturbation gives this phenotype (1):
- GLN3 (nitrogen-responsive transcriptional regulator): null, homozygous diploid, classical genetics PMID:17950010

Phenotype: utilization of nitrogen source: decreased (urea)
Parent terms: is a utilization of nitrogen source: decreased
